# Double-negative T 1 CL0000935

Organism: Homo sapiens
Source: Enrichr library Azimuth Cell Types 2021
Set type: marker genes of a cell type
Resource: https://azimuth.hubmapconsortium.org/

Genes (10):
C12orf57 CD8B GPR183 GZMK LDHB LEF1 LYAR MALAT1 NUCB2 TCF7
